Set: myosin
Species: Homo sapiens
Database: Harmonizome dataset GeneRIF Biological Term Annotations
Set type: biological term
Association: gene-biological term associations from literature-supported statements describing functions of genes
Measurement: association by literature curation

Genes (216):
TAX1BP1, HIF1A, TNNT2, HGS, IL16, NCF1C, RAC1, CTF1, MLPH, PLEKHG6, ROCK2, MYBPC3, TNF, NUAK1, CNPY2, MAPT, ARFGEF2, CDC42BPA, AGTR1, EHD3, SMTN, PDK1, ACTA2, EGFR, MAP3K20,
MYL3, RAB6A, STK11, ZYX, RHOA, MYO5C, RAB8A, CBL, RAB10, MIF, CFL1, YWHAB, RHOU, TTN, UNC119, SRXN1, RAB14, MYO1A, MYO9B, MYO5B, ITGA4, ARFGEF1, MYO18A, RAB11A, NEWENTRY,
MYH3, TPM3, MYBPC1, USH1C, MYL11, MYH14, MYO3A, POLR2A, CIB2, ALK, IKBKB, MYH11, SMARCA5, AQP2, OPTN, CDH5, MYO1B, GP1BA, PAK1, TLK1, CAST, CDC42, MYH13, TULP1, MYO5A,
RAB43, DPYSL2, MYLK2, CDH23, VWF, MIR208A, MYBPC2, ALPK1, APOH, ATOH1, AGAP3, HSPB2, MYO15A, TRIM3, NUMB, RB1CC1, MYL2, SPP1, TRPC5, VAV1, GIPC1, CYBA, TRPM7, LMTK2, GSN,
ITGA5, PPP1R12C, SPTBN5, MYO7A, MYLK4, TRPM6, EHD1, MYO18B, MYO1G, IL15, LIMK1, CALCOCO2, NUAK2, ACTC1, IL6, MYBPH, NDN, JUNB, ABCB1, SP3, STK24, LMOD1, DDR1, ANLN, TOM1,
MYL7, FSCN1, RAB32, ITGA7, GP1BB, PXN, TNFRSF1B, GMFG, TPM2, PPP1R12B, PRKG1, CALM1, MYLK, FBXO32, MYL12B, MYL1, ITGB1, PDE6B, EZR, MPRIP, ITGB3, ACTA1, CFTR, AURKB, MYO10,
RHOC, P2RX7, MYH1, RAB27B, CCDC141, MAPK14, CDK1, BAZ1B, RAB27A, ROCK1, ACTN4, SVIL, TRIM63, TFEC, MYH10, VEGFA, MYO15B, PPP1R14B, APP, RAB38, DAB2, ALKBH4, MYO19, GIT1, MYO1C,
MAPK3, MYLIP, CAMKK2, KLK3, VCL, WIPF1, WHRN, CD47, IRF2, SIAH2, MYH7, KLF2, ARHGEF18, STAT6, MYH6, MYRIP, MYH7B, CASP3, MARCKS, CXCR4, TUB, PPP1CB, PPP1R12A, RUNX1, DISC1,
GATA3, ILK, TP53, MAPK1, GCSAM, TPM1, S100A4, RAB39B, MYH2, CTTN, CDH3, LGALS1, MYO6, MYH9, PRKCZ, MYLK3
